GO term: phosphatidylinositol phospholipase C activity
Species: Drosophila melanogaster
Database: Gene Ontology annotations
Description: Catalysis of the reaction: a 1,2-diacyl-sn-glycero-3-phospho-(1D-myo-inositol) + H2O = 1D-myo-inositol 1-phosphate + a 1,2-diacyl-sn-glycerol + H+.
Identifier: GO:0120548
Synonyms: phosphatidylinositol phospholipase C-type activity
Parent terms: is a C-type glycerophospholipase activity
Aspect: molecular function
Evidence codes: IDA direct assay

Genes annotated directly (1):
- CG17192 (uncharacterized protein): enables, IDA PMID:39442931
